Organism: Pseudomonas putida KT2440
Source: iModulonDB, dataset precise321
Method: independent component analysis of an RNA expression compendium
Expression variance explained: 0.64%

Member genes:
- PP_3088: conserved protein of unknown function [Function unknown]
- PP_3089: conserved protein of unknown function [Function unknown]
- PP_3090: OmpA domain protein [Cell motility]
- PP_5561: conserved protein of unknown function [Function unknown]
- PP_3091: conserved membrane protein of unknown function [Cell motility]
- PP_3092: conserved protein of unknown function [Function unknown]
- PP_3093: conserved protein of unknown function [Function unknown]
- PP_3094: conserved exported protein of unknown function [Function unknown]
- clpV (PP_3095): Protein ClpV1 [Post-translational modification, protein turnover, and chaperones]
- PP_3096: conserved protein of unknown function [Function unknown]
- PP_3097: conserved protein of unknown function [Function unknown]
- PP_3098: conserved protein of unknown function [Function unknown]
- puuD (PP_3099): uricase/urate oxidase [Function unknown]
- PP_3100: conserved protein of unknown function [Function unknown]
- PP_5562: conserved protein of unknown function

iModulon: T6SS iModulon
Function: T6SS system
Category: Structural components
